# inositol trisphosphate metabolic process

Organism: Mus musculus
Source: Gene Ontology annotations
Aspect: biological process
Evidence codes: IEA electronic annotation; ISO sequence orthology

The chemical reactions and pathways involving myo-inositol phosphate, 1,2,3,4,5,6-cyclohexanehexol, with three phosphate groups attached.

Genes annotated directly (3):
- Ipmk (inositol polyphosphate multikinase): involved in, IEA; ISO
- Itpk1 (inositol 1,3,4-triphosphate 5/6 kinase): involved in, IEA
- Plcb1 (phospholipase C, beta 1): involved in, ISO; IEA

Genes annotated directly: involved in, ISO (5):
- Inppl1 (inositol polyphosphate phosphatase-like 1)
- Itpkb (inositol 1,4,5-trisphosphate 3-kinase B)
- Plcb3 (phospholipase C, beta 3)
- Plcg1 (phospholipase C, gamma 1)
- Synj1 (synaptojanin 1)

Further genes annotated to more specific terms (3):
Plcg2, Ptafr, Scp2

Identifier: GO:0032957
Synonyms: inositol trisphosphate metabolism; IP3 metabolic process; IP3 metabolism
Parent terms: is a inositol phosphate metabolic process
Child terms with annotated genes: inositol trisphosphate biosynthetic process (4)
